histone H2A acetyltransferase activity
Canis lupus familiaris, Gene Ontology annotations

Catalysis of the reaction: acetyl-CoA + histone H2A L-lysine = CoA + histone H2A N6-acetyl-L-lysine.

Identifier: GO:0043998
Synonyms: H2A histone acetylase activity; H2A histone acetyltransferase activity; H2A histone lysine N-acetyltransferase activity
Parent terms: is a histone acetyltransferase activity
Aspect: molecular function
Evidence codes: IEA electronic annotation

Genes annotated directly (2):
- ING3 (inhibitor of growth family member 3): contributes to, IEA
- NAA40 (N-alpha-acetyltransferase 40, NatD catalytic subunit): enables, IEA
